# TFAP2D (transcription factor AP-2 delta)

Organism: Homo sapiens
Source: ChEA3 tissue library, circulatory
Content: genes co-expressed with the factor in samples of this tissue

Co-expressed genes (300):
LBH, CPA6, CCDC179, MICF, STAC, PPP4R4, MFAP5, ARPP21, HAPLN1, CDH6, CD200R1L, CPA4, AC009237.17, AC009238.7, PRR15, EPDR1, CDH8, RP11-529A4.4, AC009238.8, PRR16, TMEM244, KCTD4, ADAMTS12, ZPLD1, CAP2,
PCDHGA2, CH17-60O17.1, RP11-432M8.11, VENTXP5, RP11-737G21.1, NLRP10, DLGAP1, RP11-60C6.6, ARHGEF3, TRAV34, GYPE, BMS1P3, GALNT5, RERGL, PF4V1, NARS1P2, RP11-673E1.3, SLC14A1, CMKLR2, C1orf198, CYB5R2, NEK7, DACT1, CTD-2022H16.1, RAB7B,
ITGBL1, NAP1L3, EDIL3, SHROOM3, HEPH, TAS1R1, FMN2, ALCAM, NID2, AP1S2P1, LMO7, TUFT1, CDH10, ARSB, GLT8D2, SEMA3C, THAP12P8, TNXA, MLC1, RP11-359E7.3, RBMY2HP, RHOBTB3, TAS2R1, RP11-475I24.1, RGS4,
C6orf15, TSPAN8, CFAP99, PTGIS, CCK, LIMA1, LARP6, TSPY10, XPNPEP2, CPS1, SERPINI1, ZNF560, FMOD, RP11-680E19.2, SUGCT, EFL1P2, SPATA9, INHA, XG, RP11-46P12.1, CTA-85E5.7, ACOX2, HPS5, NIPAL1, CALU,
BRSK1, GLIPR1, RP1-172H20.4, SLC2A2, FSCB, LHFPL1, RP11-301M17.1, CALR4P, RECK, GJA1, GPR176, LIPM, ARF4, RGN, MSC, NT5C2, PF4, SNX24, RP11-48O20.5, EHD3, MAGEF1, FAM218A, MAP3K7CL, AC016577.1, JKAMP,
RP11-611L7.2, PRPH, APOA1, KDELR3, SCN3A, CACNG7, L3HYPDH, NDUFS6P1, SERPINE2, LRP12, ALDH1L2, PRKAB2, PCDHGB5, ADH1A, SLC18A3, FRMPD4, LYPD8, PAPSS2, STRADB, SVIP, NHS, PRRX1, SLC16A9, CHST3, GOT2P5,
PKD2, RP11-690C23.5, HDDC2, ZIK1, MRAS, MXRA8, KRT18P54, REXO2, A4GNT, ARSK, FOXL1, ORMDL3, HAND2, NTF3, INHBA, GNG8, C11orf24, TEAD3, FAM180A, ADIRF, CCDC89, CLCA1, HEATR5A, ANXA5, OR4K7P,
LPAR1, TMC3, RP3-389A20.5, LGR4, OR2F1, ECM1, RP11-576N17.2, PCDHGA7, NDFIP2, ADAMTS17, RP4-798A17.5, GLYATL2, GSX2, SSH1, RP11-438L7.3, OXTR, KCNJ9, ADAM21, SEMA3D, WSB2, SFRP4, TRAV30, RP11-29H23.5, STC2, DNAI3,
OPN1SW, UMAD1, UST, COL5A2, VWA5B2, SIPA1L1, SLC35B3, RWDD2A, NDEL1, VN1R48P, ERLEC1, PPFIBP2, CFAP95, RP11-535N6.2, TEX2, EXTL1, PCDHA12, SGPP1, TPBG, CPA5, OAT, TPM2, NPR3, TMEM178A, MMP14,
HCG4, ZG16B, CCDC80, CDH2, DEPDC7, AC098614.2, DNAJC22, LMO7DN, NPTN, VAX2, DMRT2, DRP2, ENTREP2, CTD-3030D20.1, FKBP10, C22orf46P, LGALS3BP, FAP, VWA8, DOK4, PAPPA, ASB1, IFNWP2, C1orf94, SEMA5A,
RP11-241F15.5, FAS, SLC39A6, CLCNKA, LOXL1, COL4A4, MAP1A, TRAV38-2DV8, HDHD2, NFE2, PPP1R14A, AC079448.1, OR13C9, HTR2A, BACE1, AC024937.6, COPZ2, RNF112, C6orf89, RP11-266K4.1, ARL1, NOC2LP2, STAMBP, PTGS1, TMEM198,
LANCL1, POSTN, MMP1, ATXN10, FBN1, KLF5, CAPRIN2, HSPB2-C11orf52, ARHGEF25, CTC-422A18.1, ZNF705G, ASPHD1, MS4A12, RP11-397J20.1, DERL1, PFN2, FAM168A, RAD23B, SLC2A10, MYH13, FAM174A, WDR88, GRAMD2B, SHISAL1, PRKCI
